microRNA set: positive regulation of uterine smooth muscle relaxation (GO:1900721)
Species: Rattus norvegicus
Database: miEAA, GO Annotations indirect mature

microRNAs (1):
- rno-miR-9a-3p
